Organism: Homo sapiens
Source: CellMarker 2.0
Tissue: Tonsil
Condition: normal

Marker genes (6):
- CXCR6 (C-X-C motif chemokine receptor 6): review (PMID 33272899)
- NCAM1 (neural cell adhesion molecule 1): reported as CD56; review (PMID 33272899)
- KLRD1 (killer cell lectin like receptor D1): reported as CD94; review (PMID 33272899)
- NCR2 (natural cytotoxicity triggering receptor 2): reported as CD336; review (PMID 33272899)
- ITGA1 (integrin subunit alpha 1): reported as CD49a; review (PMID 33272899)
- NCR1 (natural cytotoxicity triggering receptor 1): reported as CD335; review (PMID 33272899)

Cell type: Innate lymphoid cell, Tonsil
Cell Ontology: CL:0001065
Papers: Multidimensional molecular controls defining NK/ILC6 identity in cancers. Seminars in immunology 2020 (PMID 33272899)
